Organism: Mus musculus
Source: DoRothEA, low-confidence levels D and E
Confidence scale: A (highest, curated) to E (lowest, predicted from motifs or co-expression)

Confidence E, positive mode of regulation (361):
Dpy19l4, Bhlhb9, Pogz, Zfp953, Togaram1, Zfp457, N4bp2l2, Usp30, Tlr5, Tial1, Endov, Aldh5a1, Acvr2b, Slx4ip, Tceanc, Efcab7, Cops7b, 5730455P16Rik, Mettl25, Setdb2, Rbm4b, Pms1, Zmym1, Cbfa2t2, Zfp2,
Igip, Xpo7, Trmt13, Mfsd8, Zfp382, Psip1, Cfap70, Cep43, Snapc3, Zfp623, Clec2e, Sanbr, Nudt6, Atxn3, Rsl1, Dcp1b, Ehmt2, Aplf, Yipf4, Dgke, Abhd10, Nab1, Zfp874b, Zfp280d, Bbs10,
Pan3, Ttc14, Zfp429, Fpgt, Lrrc37a, Senp7, Rad54b, Cox11, Nhlrc2, Gdpd1, Zfp90, Vps45, Nsd3, Dnmt3c, Orc4, Morc3, C2cd5, Setd4, Zfp738, Clec2i, Nprl2, Glcci1, Arf2, Cdan1, Rsrp1,
Cep78, Tasor, Ifit2, Micu3, Zbtb14, Ankmy2, Vps36, Sp110, Zfp719, Ppp1r3e, Zfp566, Map3k1, Slf2, Brd10, S100pbp, Btbd8, Pip4k2b, Wdsub1, Zfp59, Ssty2, Tmem65, Zfp647, Kctd7, Gpatch1, Zfp383,
Cbr4, Zfp322a, Zfp652, Alg6, Trappc2, Zscan26, Gatad1, Cfap418, Pcmtd1, Rnf170, Fmr1, Anapc4, Zfp445, Slc46a1, Zfp397, Tmem68, Zfp874a, Trim52, Usp48, Zfp512, Zmym3, Bloc1s5, Cd47, Zfp62, AI597479,
Slc35a1, Rbm43, Ddx17, Pura, P2rx7, Trmt10b, Hemk2, Klhdc1, Nhlrc3, Clec2g, Hltf, Fam227b, Tia1, Luc7l3, Spin2e, Spin2d, Ppox, Eif2ak2, Ptcd2, L3mbtl1, Zfy1, Ice2, Gopc, Mitd1, Kansl1l,
Tmem25, Zfp606, Caprin2, Osgepl1, Zfy2, Ralgps1, Pcmtd2, Zc3h12b, Sh3yl1, Ercc5, Zfp518a, Hycc2, Alg10, Zfp69, Cdc16, Fam111a, Zfp82, Dmtf1, Zc3h6, Zfp114, Tet1, Zfp626, Zfp235, Mta3, Hsdl1,
Caps2, Nrip2, Ctps2, Raver2, Zfp28, Tceanc2, Ccdc66, Fam149b, Slc25a30, Spin2g, Add3, Xylt2, Ap4b1, Marf1, Ankar, Zbtb1, Cyb5rl, Skp2, Mapkapk2, Ankrd23, Ing4, Zbtb41, Zfp595, Slc25a40, Clec2h,
Zfp260, Spag8, Zbtb25, Krit1, Mlh3, Zfp248, Mre11a, Ubn2, Ogg1, 2610028H24Rik, Cnnm3, Arl10, R3hdm2, Polg2, Zfp607a, Ints6l, Snrnp48, Pnisr, Cep97, Zbtb26, Trim68, Fbxo48, Kbtbd3, Parp16, Fancl,
Zfp236, Cog7, Zfp607b, Gdf9, Stx16, Cpox, Crbn, Dffb, Mtx3, Rnasel, Cep44, Zfp78, Ssty1, Tmem14a, Agbl3, Dnmt3b, Swt1, 0610030E20Rik, Atm, Smad5, Zfp605, Fra10ac1, Zfp850, Zfp493, Supt20,
Scai, Zfp84, Dmtf1l, Stx7, Mbtd1, Zfp141, Usp28, Zfp708, Bclaf3, Mss51, Ptgr3, Vamp1, Zfp109, Clasp2, Kif3a, Dip2a, Poli, Ccdc30, Slc35e2, 3110040N11Rik, Hykk, Zfp85, Ccdc191, B020011L13Rik, Tbl1xr1,
Rbm41, Mettl4, Naalad2, Bivm, Ptpn4, Saxo6, Zfp60, Spef2, Rabl2, Wdr27, Spin2f, Zfp386, Zfp455, Clec2d, Agk, Numb, Cryzl1, Ift81, Prox2, Hfe, Fbxl4, Chic1, Zfp72, Mrs2, Rwdd3,
Epm2aip1, Zfp87, Csrnp3, Cxxc4, Sos1, Zfp30, Zbtb37, Cpeb3, Spata7, Cyp4v3, Git2, Carf, Ap3m2, Clk4, Usp21, Smim8, Zfp182, Rasa2, Ints4, Rbm26, Zfp58, Tmem260, Lrig2, Commd3, Pus7l,
Arpin, Sass6, Pex1, Atf7ip, Zfp108, Trim65, Ccdc152, Zfp273, E2f5, Arhgap12, Aasdh, Trim2, Zfp456, Zfp318, Mtap, Ophn1, Rufy2, Rnpc3, Etfbkmt, Ccdc146, Napb, Zmym4, Zfp11, Tnrc6b, Tdrd3,
Ercc6, Ift172, Napepld, Dcaf17, Cdk13, Zfp93, Kmt5b, Zmym6, Klhl28, Haus3, Ttc5

Transcription factor: Zfp14 (zinc finger protein 14)
